Set: gelatinase
Species: Homo sapiens
Database: Harmonizome dataset GeneRIF Biological Term Annotations
Set type: biological term
Association: gene-biological term associations from literature-supported statements describing functions of genes
Measurement: association by literature curation

Genes (18):
ADAM12, APP, ARG1, CRYAB, CXCL10, CXCL9, HVCN1, IL21, ITGB2, LCN2, MMP1, MMP2, MMP8, MMP9, PIN1, RAP1A, RAP2A, VEGFA
